apicolateral plasma membrane
Homo sapiens, Gene Ontology annotations

The apical end of the lateral plasma membrane of epithelial cells.

Identifier: GO:0016327
Synonyms: apical lateral plasma membrane
Parent terms: is a plasma membrane region
Aspect: cellular component
Evidence codes: IBA biological aspect of ancestor; IDA direct assay; IEA electronic annotation; ISS sequence or structural similarity; TAS traceable author statement

Genes annotated directly (7):
- CLDN5 (claudin 5): located in, IDA PMID:9892664
- CXADR (CXADR cell adhesion molecule): located in, IDA PMID:15364909
- MPDZ (multiple PDZ domain crumbs cell polarity complex component): located in, IDA PMID:15364909
- MTCL1 (microtubule crosslinking factor 1): is active in, IBA | located in, ISS
- NEDD4 (NEDD4 E3 ubiquitin protein ligase): located in, TAS PMID:9405440
- SLC28A2 (solute carrier family 28 member 2): located in, IDA PMID:35307651; IEA
- ZG16B (zymogen granule protein 16B): located in, IDA PMID:19302292; IEA

Genes annotated directly: located in, IEA (15):
EPPK1, KRT19, CLDN3, CLDN6, CRB2, FZD6, CLDN4, CLDN8, CTNNB1, OCLN, CDH2, CLDN7, TMEM114, PALM, KRT8
